LK2-lung
Homo sapiens, Enrichr library Achilles fitness

Set type: genes whose shRNA knockdown changes the fitness of a cancer cell line more than in other lines
Resource: http://www.broadinstitute.org/achilles

Fitness increased (78):
- ABCB1 (ATP binding cassette subfamily B member 1)
- ACADL (acyl-CoA dehydrogenase long chain)
- ACBD3 (acyl-CoA binding domain containing 3)
- ADAMTS6 (ADAM metallopeptidase with thrombospondin type 1 motif 6)
- ADIPOR2 (adiponectin receptor 2)
- ALG1L1P (ALG1 like 1, pseudogene)
- AP1S2 (adaptor related protein complex 1 subunit sigma 2)
- APOA5 (apolipoprotein A5)
- ARHGEF12 (Rho guanine nucleotide exchange factor 12)
- ARL9 (ARF like GTPase 9)
- ATF6 (activating transcription factor 6)
- AZIN1 (antizyme inhibitor 1)
- BAG6 (BAG cochaperone 6)
- CALM2 (calmodulin 2)
- CD109 (CD109 molecule)
- CDH5 (cadherin 5)
- CDH6 (cadherin 6)
- CHD2 (chromodomain helicase DNA binding protein 2)
- COPZ1 (coat protein complex I subunit zeta 1)
- CSF1 (colony stimulating factor 1)
- CSTB (cystatin B)
- CXCL1 (C-X-C motif chemokine ligand 1)
- DEFB1 (defensin beta 1)
- DRP2 (dystrophin related protein 2)
- DYNLL1 (dynein light chain LC8-type 1)
- ELAVL1 (ELAV like RNA binding protein 1)
- ETV6 (ETS variant transcription factor 6)
- FBXO9 (F-box protein 9)
- FCGBP (Fc gamma binding protein)
- FER (FER tyrosine kinase)
- FGD4 (FYVE, RhoGEF and PH domain containing 4)
- FH (fumarate hydratase)
- GALNT18 (polypeptide N-acetylgalactosaminyltransferase 18)
- GAP43 (growth associated protein 43)
- GATAD2A (GATA zinc finger domain containing 2A)
- GOLGA4 (golgin A4)
- HOXC8 (homeobox C8)
- IFT54 (intraflagellar transport 54)
- KCMF1 (potassium channel modulatory factor 1)
- KCNH7 (potassium voltage-gated channel subfamily H member 7)
- KRT75 (keratin 75)
- LIPE (lipase E, hormone sensitive type)
- LZIC (leucine zipper and CTNNBIP1 domain containing)
- MAD1L1 (mitotic arrest deficient 1 like 1)
- MAPK9 (mitogen-activated protein kinase 9)
- ME2 (malic enzyme 2)
- MUC7 (mucin 7, secreted)
- MYEF2 (myelin expression factor 2)
- NDC1 (NDC1 transmembrane nucleoporin)
- NFATC3 (nuclear factor of activated T cells 3)
- NUAK1 (NUAK family kinase 1)
- OR1S1 (olfactory receptor family 1 subfamily S member 1)
- OR1S2 (olfactory receptor family 1 subfamily S member 2)
- OR3A3 (olfactory receptor family 3 subfamily A member 3)
- OSTM1 (osteoclastogenesis associated transmembrane protein 1)
- PAK2 (p21 (RAC1) activated kinase 2)
- PAXBP1 (PAX3 and PAX7 binding protein 1)
- PCDH15 (protocadherin related 15)
- PDE4DIP (phosphodiesterase 4D interacting protein)
- PFAS (phosphoribosylformylglycinamidine synthase)
- POU4F3 (POU class 4 homeobox 3)
- PPP2CA (protein phosphatase 2 catalytic subunit alpha)
- PPP2R2D (protein phosphatase 2 regulatory subunit Bdelta)
- PSKH2 (protein serine kinase H2)
- PSMD4 (proteasome 26S subunit ubiquitin receptor, non-ATPase 4)
- RAB15 (RAB15, member RAS oncogene family)
- RAB9A (RAB9A, member RAS oncogene family)
- RXFP4 (relaxin family peptide/INSL5 receptor 4)
- SALL1 (spalt like transcription factor 1)
- SPATA8 (spermatogenesis associated 8)
- SUOX (sulfite oxidase)
- TAP2 (transporter 2, ATP binding cassette subfamily B member)
- TMED2 (transmembrane p24 trafficking protein 2)
- TUBB (tubulin beta class I)
- UGP2 (UDP-glucose pyrophosphorylase 2)
- USP18 (ubiquitin specific peptidase 18)
- ZNF624 (zinc finger protein 624)
- ZNF780B (zinc finger protein 780B)

Fitness decreased (108):
SULT1C4 LOC647208 TNK2 EIF2S2 LOC442028 CDK9 RGL4 LSM6 IGFBP5 CD207 FADS6 TCF3 SQOR RBMX MAP3K8 PMM1 DNAH5 SCNN1G EIF6 ELL SMARCB1 SLIT2 FRK MFHAS1 TAF8
SRSF7 STRN4 TCF4 EPHB1 GPR143 TBX3 SON KAT5 P2RY11 PSMC5 CTNNB1 TOMM40 SCAP NDUFAF1 ARFGAP3 RBMXL1 POMC CARS1 RPP40 DDX52 NAA10 MNT GPR31 TCN2 ASNS
CENPF PPP4C PSMC4 GALR2 ADRM1 PACSIN1 ICAM4 EGFL7 PRKN SEC22C RBBP4 CCL21 KAT8 GH1 KCNJ5-AS1 KRTAP23-1 ELP4 PRPF6 SRRM1 HAUS1 SMC1A HRK DHPS SIN3A SUB1
HCN3 PPRC1 EGLN2 LOC731605 HSPA8 FBXW11 BCLAF1 ROCK2 TCEA3 URI1 CPE CALML5 PDCD1 RAB43 NUP93 RASL10A EZH2 SMARCA4 PRDM7 SRSF3 SLC25A27 ATP5MF-PTCD1 CLSTN2 EIF2B3 PPP2R3B
MICU1 PDHA2 PLS3 PPAN-P2RY11 ABCB7 ENC1 SNRPC ERCC2
